Organism: Caenorhabditis elegans
Source: Alliance of Genome Resources curated wild-type expression

Genes expressed here (4):
- elt-6 (Transcription factor elt-6): (Nematoda Life Stage, in situ reporter) PMID:11532911
- med-1 (GATA-type domain-containing protein): (Nematoda Life Stage, in situ reporter) PMID:11463373
- egl-18 (Putative transcription factor egl-18): (Nematoda Life Stage, in situ reporter) PMID:11532911
- pha-4 (Defective pharyngeal development protein 4): (Nematoda Life Stage, immunohistochemistry) PMID:9649499

Structure: MSaap
embryonic cell
Identifier: WBbt:0006312
Parent terms: is a embryonic cell
